Organism: Homo sapiens
Source: Harmonizome dataset TargetScan Predicted Nonconserved microRNA Targets
Set type: microRNA
Association: target gene-microRNA associations predicted using nonconserved miRNA seed sequences
Measurement: association by computational motif search

Genes (435):
MMP25, GEMIN2, GHDC, FPR1, DENND10, KCNQ5, ETV3, ZNF407, LYNX1, FZD3, APOBEC3H, DHRS3, ST8SIA6, CNDP2, DHX34, SENP3, IL31RA, ITIH4, MLLT10, ST6GALNAC3, SBSPON, RNF224, NOXRED1, FBXL7, OTULIN,
APOM, PDK3, GPR82, CLCN6, SNX22, CACNA1G, SYT12, RBP1, RNF39, ADRB3, TNFRSF12A, DNAAF3, LETM2, KRT76, ZC4H2, SGIP1, KLHL26, SERPINB8, BTK, BAZ2A, SLC12A6, TBR1, FNDC7, PPP1R15B, GRIP2,
FAM185A, TXK, LRRC46, GYPE, TSHR, KCNAB2, ADGRG3, IRX6, KANSL2, UBE2Q1, NXF2, FGF11, DAZAP2, DYNLRB1, NXF5, RUFY4, NUTM2D, NR2E3, GID8, SLC6A7, FBLN1, RNASEH2C, ARL13B, TRPV4, CXCL9,
UBE2Z, PATZ1, LAMB3, CORO1B, FOXN1, MEGF11, FANCA, CHD6, SPATA20, COL6A1, PSMG3, SPEN, DNAJC5G, RGS5, TCL1B, NXF2B, PLEKHG3, RNF213, EZR, ZER1, ZC3H11A, KPRP, KALRN, VWA5B1, POLA2,
LONRF2, ST3GAL3, TCF21, EXOSC5, TMPPE, BICRAL, LZIC, ACAN, ABCC12, WSCD2, DMAC2, C10orf71, EMP2, NLRP5, ZNF648, VIPR1, KDM4B, ASPH, MRPL35, ZNF532, GNG13, VEGFA, ZNF561, KCNMB1, ATP9B,
SLU7, DTNA, ZFP30, UBE2M, MTMR3, NTNG1, ANHX, CLDN19, MRPS18A, GLP1R, PKHD1L1, RPA1, SPTBN4, MAN1C1, TM7SF2, SLC13A3, TMEM105, HCFC1, KCNQ4, OTOP2, KLF3, POLR3D, FAHD2B, FAHD2A, ARFIP2,
SLC6A17, GAPT, DIABLO, XPC, RAB3A, CHD2, RAB2B, PITPNM2, NATD1, SNCA, EP300, LYPD1, CD28, LRIT3, PDPN, SLC25A36, KANK2, KEAP1, MARCHF9, GRIA3, PTGDS, BTBD7, NINJ1, SLC39A9, KATNIP,
MVB12A, MRTFA, VWA5B2, MYO7B, FGFR1, F13A1, CDH5, MYO1C, ZNF562, TOR1A, MOB3C, CASKIN2, UBE2G1, RAB3IL1, MICU3, MICAL3, TCL1A, BIN3, GATAD2B, INSC, CSF3, ACHE, PMP2, CASP14, ZC3H10,
XRCC3, DPP9-AS1, DRC8, MIDN, GOSR2, SHANK3, MSR1, RUVBL1, ZNF581, EIF5A, CDCA4, GIGYF2, SLC16A2, MIOX, PIRT, NACC1, ARHGEF11, PLCD3, CSDC2, TLX1, SOD3, PNKD, LYRM4, PHAX, PEX14,
TPM4, CRACR2B, TSHZ2, GPA33, USB1, SMG1, TMEM201, BRD4, TGM2, SNAI3, SHISA3, PTPN9, MAF1, HOXD11, ZMIZ2, PLCB2, COL23A1, ZNF862, ZMYND8, PKLR, PNPLA5, ZC3H4, MAP1S, ABHD12, KIAA0040,
C2CD2L, RNF185, FBXO22, APOA2, STARD5, PLA2G2F, ABCF1, FAM241A, PADI4, RNF141, LRRC75A, ATP6V1D, CREB3L1, SEMA4D, HSD17B2, PSKH1, HMGCS2, KIAA0319, CARM1, MUM1, HSPG2, CYTL1, PTPRU, EIF5AL1, HAUS5,
HPSE2, CIRBP, ZNF142, TINAGL1, MED22, SMC1B, TEKT4P2, CAPN1, SOX1, DBX2, GLG1, AHRR, PPP2R2D, CCDC25, ESS2, ICOSLG, SAP30BP, SMYD1, CBLN4, ALOXE3, MXD4, AIF1L, PHYHIP, TCHHL1, HTR3D,
CDC20B, DEPDC1, PSD2, TNFSF12, PPP5C, S100A16, EEIG1, NUTF2, KATNAL2, SOX10, MLKL, NXN, GAREM1, CXCL12, ATP6V1F, ST20-MTHFS, PRKRIP1, CLDN10, GTF3C2, GPX5, GMEB1, CNGA2, ABCB8, ZNF629, CNOT4,
RPS6KL1, PSG8, F7, FCHSD1, MTHFS, UBTD2, SBF1, NUDC, RBP2, SLC2A10, ZKSCAN8P1, EPN2, FBXO17, TANGO2, KANK3, AK2, C1orf116, SBNO2, FBXL18, PTGIS, NSD2, TMEM156, CYP19A1, STIM1, LRIT1,
PATE1, RASAL2, NLRP8, DNAH5, WARS1, CCDC169, PLAT, ACAP3, TUBB1, NOL4, NOL6, PEA15, PAX4, CAPN5, POU4F1, PLIN1, SRD5A3, ADH1B, KRT82, CD44, CMTR1, LYSMD1, LTBP1, TEDDM1, CRTC3,
TIMP1, HDAC5, SLC17A2, DPP6, LSM12, MAP3K13, YY1AP1, FBXL20, HR, VPS53, ADPGK, KRT2, SLC5A9, DNM1, MCM2, RABL2A, RBBP9, PLP2, ATP1A2, CYP17A1, ZBED1, DISC1, TOX, EEF1A1, TLE5,
FAM53A, ARHGAP30, TMEM198, UBE2D4, NAPEPLD, ZNF3, PCYT2, SRCIN1, HPDL, ADAM11, CHRND, ARID3B, GOLGA8B, GOLGA8A, VCAN, SMYD5, GADL1, PSG7, SFN, ATAT1, DSC1, SAE1, FAM199X, CFAP77, EPHA10,
PTGES2, PLXNA2, RAB11A, STAC, GNE, PLBD2, MPV17, SFTPC, PSG1, ITGA10

Set: hsa-miR-4745-5p
Link: http://www.targetscan.org/cgi-bin/targetscan/vert_70/targetscan.cgi?mirg=hsa-miR-4745-5p
